MP_ABNORMAL_MITOCHONDRIAL_BIOGENESIS
Mus musculus, MSigDB 2026.2.Mm, Mammalian Phenotype Ontology

Any anomaly in the the growth and division of pre-existing mitochondria.

Exact source: MP:0020423

Members (15):
Adck2, Bcl2l13, Ecsit, Fxn, Gfm1, Gt(ROSA)26Sor, Lbr, Lrrk2, mt-Nd6, Pptc7, Rangrf, Serac1, Tmem135, Ucp2, Vcp
